Organism: Homo sapiens
Source: Enrichr library PFOCR Pathways 2023
Set type: genes read from a pathway figure of a published paper
Resource: https://pfocr.wikipathways.org/

Genes (14):
BMP2 BMP4 BMPR2 GDF3 NODAL SMAD1 SMAD2 SMAD3 SMAD4 SMAD5 SMAD6 SMAD7 TF TRF

Set: PMC4216462 F1
Study: PMC4216462
